# phosphotransferase activity, alcohol group as acceptor

Organism: Danio rerio
Source: Gene Ontology annotations
Aspect: molecular function
Further genes annotated only to more specific terms: 682
Evidence codes: IBA biological aspect of ancestor; IEA electronic annotation; ISS sequence or structural similarity

Catalysis of the transfer of a phosphorus-containing group from one compound (donor) to an alcohol group (acceptor).

Genes annotated directly (2):
- fam20b (FAM20B glycosaminoglycan xylosylkinase): enables, IBA
- pomk (protein O-mannose kinase): enables, ISS; IBA

Genes annotated directly: enables, IEA (9):
gkup, pik3c3, gk5, fggy, galk2, zgc:172295, nadk2, adpgk2, agk

Identifier: GO:0016773
Parent terms: is a transferase activity, transferring phosphorus-containing groups
Child terms with annotated genes: tRNA 2'-phosphotransferase activity (1); NAD+ kinase activity (1); adenylylsulfate kinase activity (1); choline kinase activity (1); dephospho-CoA kinase activity (1); ATP-dependent diacylglycerol kinase activity (11); ethanolamine kinase activity (2); galactokinase activity (1); glycerol kinase activity (2); hexokinase activity (2); ketohexokinase activity (1); pantothenate kinase activity (2); protein kinase activity (602); pyruvate kinase activity (2); phosphofructokinase activity (10); pyridoxal kinase activity (2); sphingosine kinase activity (2); riboflavin kinase activity (1); glycerate kinase activity (1); N-acylmannosamine kinase activity (1); D-ribulokinase activity (1); nucleoside kinase activity (6); N-acetylgalactosamine kinase activity (1); ADP-specific glucokinase activity (1); acylglycerol kinase activity (1); alkylglycerol kinase activity (3); glucuronokinase activity (1); hydroxylysine kinase activity (2); nucleoside phosphotransferase activity (2); fucokinase activity (1); ribosylnicotinamide kinase activity (1); sedoheptulokinase activity (1); polynucleotide 5'-hydroxyl-kinase activity (3); inositol tetrakisphosphate kinase activity (2); inositol trisphosphate kinase activity (7); phosphatidylinositol kinase activity (24); nicotinate riboside kinase activity (1); inositol pentakisphosphate kinase activity (1)
